Juvenile Granulosa Cell Tumor
Homo sapiens, Harmonizome dataset DisGeNET Gene-Disease Associations

Link: https://www.disgenet.org/browser/0/1/0/C0334403
Set type: disease
Association: gene-disease associations curated from genetic association studies
Measurement: genetic association by data aggregation from genome-wide association and other genetic association studies

Genes (7):
FLI1, FLII, DICER1, EWSR1, CD99, FOXL2, AKT1
